Phenotype: nitric oxide biosynthetic process
Species: Danio rerio
Database: ZFIN single-gene phenotypes, by affected structure or process
Description: The chemical reactions and pathways resulting in the formation of nitric oxide, nitrogen monoxide (NO), a colorless gas only slightly soluble in water.
Identifier: GO:0006809
Synonyms: nitric oxide anabolism; nitric oxide biosynthesis; nitric oxide formation; nitric oxide synthesis
Parent terms: is a biosynthetic process; is a nitric oxide metabolic process
Aspect: biological process

Genes whose perturbation gives this phenotype (2):
- klf2a (KLF transcription factor 2a): (disrupted) WT + MO1-klf2a ZDB-PUB-110823-3
- tnnt2a (troponin T type 2a (cardiac)): (disrupted) WT + MO1-tnnt2a ZDB-PUB-110823-3
